Relations of Homo sapiens KRTAP22-1 in curated interaction databases, through Pathway Commons

KRTAP22-1 interacts with ARID5A (BioGRID) [PMID 32296183]; CAMK2A (BioGRID) [PMID 32296183]; CHRD (BioGRID) [PMID 32296183]; CREB5 (BioGRID) [PMID 32296183]; FOXD2 (BioGRID) [PMID 32296183]; MEIS2 (BioGRID) [PMID 32296183]; MGAT5B (BioGRID) [PMID 32296183]; OTX1 (BioGRID) [PMID 32296183]; RNF44 (BioGRID) [PMID 32296183]; SMARCC1 (BioGRID) [PMID 32296183]; SNRPC (BioGRID) [PMID 32296183]; VENTX (BioGRID) [PMID 32296183]; ZIC1 (BioGRID) [PMID 32296183]; ZNHIT2 (BioGRID) [PMID 32296183].